# PMC10284692-41586 2023 6172 MOESM7 ESM.xlsx-Human Nevus Skin Up-Gene

Organism: Homo sapiens
Source: Enrichr library Rummagene signatures
Set type: gene sets mined from supplementary tables of open-access papers
Resource: https://rummagene.com/

Labelled up (1203):
A1BG, AANAT, ABHD1, ABTB2, ACCSL, ACP5, ADAM21, ADAM23, ADAMTS19, ADAMTS4, ADAMTSL5, ADARB2, ADGRB3, ADGRF1, ADGRG1, ADRA2B, ADRA2C, AEBP1, AFAP1L2, AFF2, AFF3, AHCYL2, AICDA, AIF1L, AJAP1,
AKR1B1, AKT3, ALDH1A3, ALDH1L2, ALDH3B1, ALG1, ALG1L2, ALPK2, ALX1, AMD1, AMN1, ANGPTL7, ANKRD45, ANKRD53, ANKS1A, ANO5, ANXA5, AP1S2, APBA2, APH1B, APOC4, AQP2, ARAP3, ARHGAP20, ARHGAP31,
ARHGAP42, ARHGEF33, ARHGEF40, ARID5B, ARMC3, ARMCX1, ARMH4, ARNT2, ARRDC3, ART3, ASAP1, ASB11, ASB9, ASPHD1, ASPNAT, ATP1B2, ATP4A, ATP4B, ATP6V0D2, ATP8A1, ATP8B2, ATRNL1, B3GALT1, B3GAT1, B3GNT6,
B4GALNT4, B4GALT6, BAALC, BACE2, BAIAP2L2, BAIAP3, BAMBI, BATF2, BCAN, BCHE, BCL2A1, BEGAIN, BEST1, BFSP1, BHLHA9, BICD1, BIRC7, BMPER, BMPR1B, BRINP3, BST1, BST2, BTBD18, BTBD8, BTN1A1,
C1QL1, C1QL3, C1QTNF5, C2, C8orf44-SGK3, CA1, CA14, CA5B, CABCOCO1, CABLES1, CACNA1B, CACNA1D, CADM1, CALCR, CALHM1, CAMKV, CAPN5, CATIP, CATSPERT, CBLN4, CBS, CC2D2A, CCDC110, CCDC154, CCDC181,
CCDC184, CCDC68, CCDC78, CCDC8, CCL18, CCL3, CCL3L1, CCL3L3, CCNB3, CCND3, CCNJL, CCSER1, CD177, CD320, CD44, CD59, CD63, CD68, CD79B, CD99, CDC42EP3, CDH19, CDH2, CDK5R1, CDKN1C,
CDKN2A, CEACAM1, CEACAM5, CEACAM6, CEACAM7, CELF2, CELF5, CENPV, CEP170, CEP295NL, CEP85L, CERS1, CFAP141, CFAP276, CFAP52, CFAP65, CFAP97D1, CFH, CFHR3, CFHR4, CFL2, CGB1, CGB2, CGB3, CGB5,
CGB7, CGB8, CGREF1, CHADL, CHCHD6, CHIA, CHIT1, CHL1, CHRNB2, CHST11, CHST14, CHST9, CHSY3, CILP2, CLCF1, CLCN7, CLDN20, CMBL, CMTM5, CNGA3, CNMD, CNNM1, CNRIP1, CNTN1, CNTN4,
CNTNAP1, CNTNAP4, COL11A2, COL20A1, COL22A1, COL24A1, COL25A1, COL26A1, COL2A1, COL9A1, COLEC11, COLGALT2, CORO2B, CPEB1, CPEB2, CPN1, CPN2, CPNE5, CPQ, CPS1, CR1, CR1L, CRACD, CRISPLD1, CRTAC1,
CRTAP, CRYGN, CRYL1, CRYM, CSH1, CSH2, CSHL1, CSPG4, CSRP1, CTH, CTSF, CTXND1, CUBN, CXCL10, CXCL13, CXCL9, CYGB, CYP11A1, CYP26C1, CYP2U1, CYP4V2, CYP7A1, CYP8B1, CYTL1, DAAM2,
DAPK1, DAZ1, DAZ2, DAZ3, DAZ4, DAZL, DBNDD1, DCAF12L1, DCAF12L2, DCDC2B, DCHS1, DCT, DCX, DENND1A, DENND5B, DGKB, DGKI, DIP2C, DIPK1B, DIPK1C, DIRAS1, DISC1, DISP1, DISP2, DISP3,
DIXDC1, DKKL1, DLC1, DLGAP1, DLL3, DMRTA2, DMRTB1, DNAI2, DNAI3, DNAJC22, DNAJC5G, DOCK10, DOK5, DPYSL4, DRC7, DSTYK, DUSP15, DUSP4, DUSP6, DUSP9, DYNC1I1, EDNRB, EFCAB3, EFCAB5, EFHD1,
EFNA2, EFR3B, EID1, EIF2S3, EIF2S3B, ELFN1, ELOVL2, EMILIN1, EMP3, ENPP2, EOMES, EPDR1, EPHA5, EPOR, ERBB3, ERFE, ERICH4, ERVFRD-1, ETNK2, ETS1, ETV1, ETV5, EVA1A, EXD1, EXTL1,
EZHIP, F5, F7, FAM149A, FAM163A, FAM167B, FAM174B, FAM181B, FAM47E, FAM47E-STBD1, FAM78B, FARP1, FAXC, FBLL1, FBXO7, FCGR2A, FCRL3, FCRL5, FEZ1, FGD4, FGF14, FGF5, FIGN, FLACC1, FLRT1,
FMN1, FMN2, FMNL2, FN3K, FOXD2, FOXD3, FOXD4, FOXD4L1, FOXD4L3, FOXD4L4, FOXD4L5, FOXD4L6, FOXN2, FRMD5, FRZB, FSTL5, FXYD1, FXYD5, FXYD7, FZD9, GAB2, GAB4, GABBR2, GABRA5, GAD1,
GAL3ST2, GAL3ST3, GALE, GALNT4, GALNTL5, GALNTL6, GAPDHS, GARIN2, GAS2L3, GAS7, GCK, GCNT2, GDAP1L1, GDF1, GDF10, GDF11, GDF15, GDNF, GFPT2, GH1, GH2, GHDC, GJB1, GJC1, GLB1L,
GLMP, GLRA2, GMPR, GNAO1, GNG2, GNG4, GNG7, GNPDA1, GPAT2, GPM6B, GPNMB, GPR137B, GPR141, GPR143, GPR158, GPR19, GPR25, GPR37, GPR37L1, GPR62, GPRC5B, GPSM1, GPSM3, GPX3, GRAMD1A,
GRAMD1B, GREB1, GRIA1, GYPC, H1-7, H2AC25, H3C13, H3C14, H3C15, HACD1, HAGHL, HCN1, HERC3, HES6, HFM1, HGFAC, HHATL, HHIPL1, HIF3A, HIPK2, HKDC1, HMCN1, HMGA2, HNMT, HOXB7,
HOXC5, HPCA, HPCAL4, HPDL, HPN, HPS5, HPSE2, HRH2, HRK, HS3ST1, HS3ST2, HSD17B11, HSD17B14, HSPA12A, HSPB2, HTR2B, HTRA4, HYDIN, ICAM1, IGDCC3, IGF1R, IGF2BP2, IGF2BP3, IGLL1, IGLL5,
IGSF11, IGSF5, IKZF4, IL17D, IL5RA, INHBC, IRF4, IRS2, ITIH3, ITIH6, ITLN1, ITLN2, ITM2C, JADE2, JPH1, JPH4, KANK2, KAT2B, KCNA1, KCNA2, KCNAB2, KCNG2, KCNIP1, KCNJ10, KCNJ13,
KCNJ5, KCNN1, KCNN2, KCNT2, KCNU1, KCTD14, KCTD16, KCTD19, KEL, KHDRBS3, KIAA1549L, KIAA1614, KIAA1755, KIF26B, KIF3C, KIF5C, KIF6, KLF1, KLHDC7B, KLHL14, KLHL32, KLHL34, KLHL38, KLHL40, KLRG1,
KMO, KRTAP10-1, KRTAP10-10, KRTAP10-11, KRTAP10-12, KRTAP10-2, KRTAP10-3, KRTAP10-4, KRTAP10-5, KRTAP10-6, KRTAP10-8, KRTAP10-9, KRTAP12-2, KRTAP12-3, KRTAP9-2, KRTAP9-3, KRTAP9-4, KRTAP9-6, KRTAP9-7, KRTAP9-8, KRTAP9-9, L1CAM, LBX2, LDB3, LDHAL6A,
LDHAL6B, LDHB, LDLRAD3, LEF1, LGALS3BP, LGI3, LGI4, LHB, LHFPL2, LHFPL3, LIMD2, LINGO2, LKAAEAR1, LMO3, LOXL4, LRAT, LRFN5, LRMDA, LRP2, LRRC14B, LRRC4B, LRRC4C, LRRC63, LRRC71, LRRC74A,
LRRC8D, LRRN2, LRRN3, LRRN4CL, LRRTM2, LRRTM4, LSAMP, LURAP1, LYPD6, LYPD8, LZTS1, MACIR, MAD1L1, MAEL, MAL, MAML3, MAMLD1, MAP2, MAP3K11, MAP9, MAPK4, MARCKSL1, MARVELD1, MBP, MC4R,
MCHR1, MCOLN3, MDGA2, MED12, MEGF10, MEIS3, MEIS3P1, MEIS3P2, METRN, METTL9, MFGE8, MFRP, MGAM2, MGAT5, MIA, MINAR1, MIP, MITF, MKRN3, MLANA, MLPH, MMACHC, MMP10, MMP16, MMP17,
MOK, MPPED2, MRGPRX2, MRGPRX3, MRM1, MRPL10, MS4A15, MSANTD3-TMEFF1, MSC, MSI1, MSR1, MT-ATP8, MT-CYB, MT-ND4, MT-ND4L, MT-ND5, MT1X, MT2A, MTCL3, MTERF1, MTHFD1L, MTHFS, MTSS2, MX1, MX2,
MXI1, MYL7, MYLK3, MYO10, MYO5A, MYOZ3, MYT1, MZB1, NAALADL1, NALCN, NAP1L3, NAT14, NAV1, NAV3, NCAM1, NCAM2, NCAN, NDN, NDST3, NECAB2, NECTIN3, NEK6, NELL1, NES, NETO1,
NHEJ1, NHLRC4, NIN, NKAIN3, NKAIN4, NKX2-4, NLE1, NLGN1, NLGN3, NLRP6, NMRK2, NPAS3, NPM1, NPM2, NPTXR, NR0B1, NR0B2, NR1I2, NR4A1, NR5A1, NRCAM, NRG3, NRIP3, NRP2, NRROS,
NRXN2, NT5C1B, NT5C1B-RDH14, NT5M, NTN3, NTNG1, NUDT10, NUDT11, NUDT3, NUP210L, OMG, OPN3, OR1E1, OR1E3, OR1L8, OR2A1, OR2A42, OR2L13, OR2W3, OR3A1, OR3A3, OR51E2, OR7A10, OR7A17, OSBPL7,
OSBPL9, OSGIN1, OSTM1, P2RX6, P2RX7, PABPC5, PAG1, PALD1, PAMR1, PAQR8, PATE2, PAX3, PAX5, PAX7, PCARE, PCBP3, PCDH7, PCDHA3, PCDHAC2, PCDHB11, PCDHB12, PCDHB3, PCDHB6, PCDHGA12, PCDHGA3,
PCDHGA9, PCDHGB2, PCDHGB7, PCDHGC4, PCDHGC5, PCSK1N, PDE10A, PDE6C, PDE6G, PDGFD, PEG10, PEX5L, PFKFB2, PFKM, PFN2, PHC1, PHEX, PHF21B, PHF24, PHLDA1, PHLPP1, PHOX2A, PIK3CD, PIP4K2A, PIP4P2,
PIR, PIWIL1, PKHD1, PKIG, PKN1, PKNOX2, PLA1A, PLA2G1B, PLA2G2D, PLA2G4C, PLAG1, PLAT, PLEKHA2, PLEKHB1, PLEKHO2, PLOD3, PLP1, PLPP7, PLPPR4, PLPPR5, PLXNC1, PMEL, PMP2, PNMA2, POC1B-GALNT4,
POPDC1, POPDC3, POU3F2, POU3F3, PPFIA2, PPFIBP1, PPP1R3C, PPP1R42, PPP1R9A, PPP2R2B, PRDM8, PREX1, PRKCA, PRKD1, PRKG2, PROK2, PRSS23, PRSS56, PRSS57, PRTG, PRXL2B, PSG1, PSG3, PSG4, PSG6,
PSG7, PSG8, PSG9, PSRC1, PTAR1, PTCHD4, PTGER1, PTGES3L, PTN, PTPRG, PTPRJ, PTPRM, PTPRN2, PTPRZ1, PTX4, PXT1, PYCR1, PYGL, PYGO1, QPCT, QPRT, RAB36, RAB39A, RAB39B, RAB42,
RAP2B, RARB, RASSF3, RASSF8, RBM11, RCBTB2, RDH8, RENBP, RFPL1, RFPL2, RFPL3, RFPL4A, RFPL4AL1, RFTN2, RGL3, RGR, RGS12, RGS20, RHCE, RHD, RHO, RHOBTB3, RHOJ, RIMBP3, RIMBP3B,
RIMBP3C, RIPOR2, RIPPLY2, RIPPLY3, RLBP1, RLN1, RLN2, RNF144A, RNF157, ROPN1, ROPN1B, RPH3A, RRAGD, RTP4, RUBCNL, RXRG, S100A1, S100A13, S100B, SAMD13, SAMD4A, SAP30, SARDH, SARM1, SCAMP5,
SCARF2, SCHIP1, SCIMP, SCN1A, SCN1B, SCN4A, SCN8A, SCRG1, SCUBE3, SDC3, SDCBP, SERP2, SERPINE2, SEZ6L2, SFTPB, SFTPC, SGCD, SGCE, SGK3, SH3GL2, SH3TC2, SHANK1, SHBG, SHC4, SHCBP1L,
SHF, SHISA2, SHISA4, SHISA6, SHISA7, SHROOM1, SLC16A4, SLC19A1, SLC24A2, SLC24A4, SLC24A5, SLC27A1, SLC2A13, SLC30A2, SLC35B2, SLC35F1, SLC41A3, SLC45A2, SLC4A3, SLC4A4, SLC4A7, SLC4A8, SLC5A10, SLC6A15, SLC9B1,
SLC9B2, SLCO1C1, SLCO4A1, SLCO5A1, SLITRK2, SMIM1, SMIM10L1, SMIM11, SMYD1, SNAI2, SNCA, SNCB, SNURF, SNX10, SNX22, SNX32, SNX8, SORBS2, SOWAHA, SOX1, SOX10, SOX12, SOX13, SOX5, SOX8,
SPATA22, SPATA9, SPIB, SPON1, SPP1, SPRED1, SPRY2, SPRY4, SRGAP1, SSH1, SSX1, SSX2, SSX2B, SSX3, SSX4, SSX4B, SSX5, SSX6P, SSX7, SSX8P, SSX9P, ST3GAL4, ST3GAL5, ST3GAL6, ST6GAL1,
ST8SIA6, STAM, STK10, STK32A, STK32B, STMND1, STON1, STON1-GTF2A1L, STPG2, SUGCT, SULT1C2, SULT1C3, SULT1C4, SUPT3H, SV2A, SWAP70, SYDE1, SYDE2, SYNPO2L, SYT14, SYT5, TACR2, TAFA3, TAFA5, TAMALIN,
TAS2R10, TAS2R19, TAS2R20, TAS2R30, TAS2R31, TAS2R33, TAS2R36, TAS2R43, TAS2R45, TAS2R46, TAS2R50, TBC1D16, TBX2, TBX22, TBX4, TCERG1L, TCL1A, TDRD1, TDRD7, TDRD9, TEAD2, TECPR2, TECTB, TEKT4, TFAP2B,
TGDS, TGFB1I1, THY1, TIAM2, TIMD4, TIMP2, TLNRD1, TLR4, TLR9, TM4SF5, TM7SF3, TMBIM4, TMCC2, TMEFF1, TMEM106A, TMEM108, TMEM132D, TMEM145, TMEM163, TMEM198, TMEM204, TMEM221, TMEM229B, TMEM252, TMEM26,
TMEM35A, TMEM47, TMEM98, TMOD1, TMPRSS5, TMX4, TNFRSF11B, TNFRSF14, TNFSF12, TNFSF12-TNFSF13, TNFSF9, TNIK, TNS3, TPCN2, TPP1, TPTE, TPTE2, TRAK2, TRH, TRIB2, TRIM50, TRIM58, TRIM6, TRIM61, TRIM63,
TRIM9, TRIQK, TRMT9B, TRNP1, TRPA1, TRPM1, TRPM3, TRPV2, TSGA10, TSGA10IP, TSPAN10, TSPAN15, TTC23L, TTC34, TTC7B, TTPA, TTR, TTYH2, TUB, TUBB2B, TUBB3, TUBB4A, TUSC3, TXNDC2, TYR,
TYRP1, UBL3, UGT2B10, UGT2B11, UGT2B15, UGT2B17, UGT2B28, UGT2B4, UGT2B7, UNC5D, UNC80, UPK2, USH2A, USP17L1, USP17L10, USP17L11, USP17L12, USP17L13, USP17L15, USP17L17, USP17L18, USP17L19, USP17L2, USP17L20, USP17L21,
USP17L22, USP17L24, USP17L25, USP17L26, USP17L27, USP17L28, USP17L29, USP17L3, USP17L30, USP17L4, USP17L5, USP17L6P, USP17L7, USP17L8, USP44, USP51, VAT1, VAX2, VCAM1, VEGFD, VEPH1, VIM, VPS37D, VSTM2A, VSTM2B,
VXN, WDFY1, WDR17, WDR38, WDR64, WDR93, WNK4, WSCD1, XYLT1, YIPF7, ZAR1, ZBTB10, ZBTB47, ZBTB8B, ZC3H10, ZC3H12C, ZCCHC24, ZDHHC19, ZFHX3, ZMAT3, ZMYND12, ZNF106, ZNF280B, ZNF385B, ZNF496,
ZNF697, ZNF704, ZNF853

Study: PMC10284692
